SK-N-SH
Homo sapiens, Enrichr library DepMap CRISPR GeneDependency CellLines 2023

Set type: genes whose CRISPR knockout reduces the fitness of a cancer cell line
Resource: https://depmap.org/

Genes (339):
PTOV1 UGP2 RPL13A TRMT61A TEPSIN HSBP1 RPL36A TYRO3 RPL23A CEND1 GCN1 PHF12 SREK1 CD7 COQ2 PPIH SEPHS2 TMEM230 USB1 EPCAM TACC3 MYBL2 CCDC137 CENPP NUP35
SLC25A33 MDM2 SDHAF2 ERAL1 RPL21 FANCA AK2 LMNA S100A11 TRIM61 CYC1 WDR59 TXNRD1 EXOC8 TEDC1 NSRP1 RNASEH2A MTRF1L OTUB1 YTHDF2 ATP5MC2 DNAJB11 ALG5 FERMT2 KLF16
FBLIM1 KATNB1 TRNAU1AP CENPQ MED7 ERCC1 DAXX RPSA MYCBPAP LIFR TBL1XR1 ARHGAP11A TRMT6 VTI1B HIGD2A YIPF3 TEN1 SLC16A1 MFSD11 FAAP100 PINX1 MRPL54 LDB1 H3C4 SIGLEC11
ALG8 FURIN SLC25A10 EED TADA2A MIOS C18ORF21 YWHAZ RBM12 IRS2 SINHCAF SERINC4 SNRNP48 TUBD1 PIGV ADH5 GUCA2A ERCC6L MKRN1 GLS MRPL23 ZNF658 GJB3 SLC19A2 DVL1
MICOS13 INTS4 MRPS28 MAEA TUBE1 RPL7L1 RPL35A UBE2Q1 LMNB1 ARPC2 HSPA14 INHBE CIT PRPF39 CTC1 ADAT3 DOLK YEATS2 RANBP3 DPCD PROX1 MRPL46 VMA21 SMURF2 AQP7
C8orf33 EIF1AY METTL1 SLC25A5 EIF3K NAMPT KAT2A LAGE3 RPS10 LCE2C XRCC2 LEMD2 TRIP13 ATP5MG BTBD7 CCDC28B SMG8 TMEM235 SNRPD3 PLAC9 GGT1 SLC31A1 PPM1G ADSS2 NAF1
SAFB SEPSECS KNTC1 SLC35A1 MCMBP VPS16 TMEM97 UBE2O NME2 QRICH1 ANKRD49 MRE11 RPS2 NSMCE1 KIF14 POLR1G MYBPHL OTUD5 IGF1R SSX5 COA7 FAM50A SSBP3 EDC4 TNPO1
LSM12 DAZL PRCC PHOX2A NFYA FARS2 RNF212B KAT7 SMG1 HHIPL1 NPM1 RSRC2 QRSL1 SAP130 DSCC1 IL4I1 C1D TMEM201 SMS RTRAF COX11 HEMK2 PPM1D PIGS TCERG1
WDR70 AKTIP TUBA4A DMRTB1 TEDC2 UBE2S XAGE3 SDC1 PIK3CA EIF4H FDX1 MDM4 ARMC5 C17orf58 CBLL1 SOCS3 PTBP1 NDE1 RNF168 HAPSTR1 RPL15 DNLZ IGLON5 WAPL NASP
DEFB115 UBR5 NDUFB1 WARS2 LENG8 SLC2A1 NSMCE2 LCE1F C9orf78 SUZ12 TUFM DEFB129 UBAP2L RING1 CDK10 SELENOH TNFRSF8 ARMC10 KRTAP5-3 CDS2 JAZF1 HADHA EGR2 MRPL24 TEKT2
CHTF8 COX6B1 SUGP2 CEP350 IMMT EXOC2 RGP1 ZNF593 PFKFB4 CPAMD8 MRPS27 ISL1 KIAA2013 WDR26 KDM8 GLRX3 ENSA KRTAP10-9 LSM14A CYB561 METTL15 ZNF622 TIMM50 WDR36 SLX4
SLC25A38 BSND EEFSEC PPP4R3A BBLN SAR1A GRAP WDR48 SUMO2 CLK2 H2AC25 COASY SPRR1B KRT8 PNKP PRORP NFRKB CHCHD5 UBE3D BAZ1B NR2C2AP GATA2 CEP131 DPH1 HID1
PIK3R4 NSMCE4A KPNA2 KRTAP21-1 BRD1 PPME1 CNOT9 ZZZ3 DROSHA RBM4B PSTK CHCHD3 LIAS EEF1A1 ZNF730 AURKAIP1 FCGR1A GOT2 PRDM10 RRN3 PTMS MXRA7 MRM2 RPL6 PIM1
SPAG5 FANCD2 TSEN34 MMGT1 SRRM2 RANBP1 DICER1 EHMT2 MICOS10 CAD EAF1 CDIN1 AIFM1 FPGS
